GO term: positive regulation of intracellular protein transport
Species: Gallus gallus
Database: Gene Ontology annotations
Description: Any process that activates or increases the frequency, rate or extent of the directed movement of proteins within cells.
Identifier: GO:0090316
Parent terms: is a positive regulation of intracellular transport; is a regulation of intracellular protein transport; is a positive regulation of protein transport
Regulates: positively regulates intracellular protein transport
Child terms with annotated genes: positive regulation of protein import into nucleus (22); positive regulation of protein export from nucleus (10)
Aspect: biological process
Evidence codes: IDA direct assay; IEA electronic annotation; ISS sequence or structural similarity

Genes annotated directly (3):
- PCM1 (pericentriolar material 1): involved in, IEA; ISS
- TENM1 (teneurin transmembrane protein 1): involved in, IDA PMID:15777793
- DCTN1 (dynactin subunit 1): involved in, ISS

Genes annotated directly: involved in, IEA (13):
- B3GAT3 (beta-1,3-glucuronyltransferase 3)
- ZFAND1 (zinc finger AN1-type containing 1)
- CEP290 (centrosomal protein 290)
- OAZ2 (ornithine decarboxylase antizyme 2)
- RAB7L1 (RAB7, member RAS oncogene family-like 1)
- PLK3 (polo like kinase 3)
- RIPOR1 (RHO family interacting cell polarization regulator 1)
- OAZ1 (ornithine decarboxylase antizyme 1)
- TPR (translocated promoter region, nuclear basket protein)
- KIF20B (kinesin family member 20B)
- PRR5L (proline rich 5 like)
- PDCD10 (programmed cell death 10)
- CEP131 (centrosomal protein 131)

Further genes annotated to more specific terms (29):
- BAG3 (BCL2 associated athanogene 3)
- CAMK1 (calcium/calmodulin dependent protein kinase I)
- CDH1 (cadherin 1)
- ECT2 (epithelial cell transforming 2)
- EP300 (E1A binding protein p300)
- GAS6 (growth arrest specific 6)
- HCLS1 (hematopoietic cell-specific Lyn substrate 1)
- HDAC3 (histone deacetylase 3)
- HYAL2 (hyaluronidase 2)
- IPO5 (importin 5)
- JUP (junction plakoglobin)
- MLLT6 (MLLT6, PHD finger domain containing)
- PIK3R1 (phosphoinositide-3-kinase regulatory subunit 1)
- PIK3R2 (phosphoinositide-3-kinase regulatory subunit 2)
- PRKD1 (protein kinase D1)
- PRPF4B (pre-mRNA processing factor 4B)
- PTPN22 (protein tyrosine phosphatase non-receptor type 22)
- RAN (RAN, member RAS oncogene family)
- RAPGEF3 (Rap guanine nucleotide exchange factor 3)
- RBM22 (RNA binding motif protein 22)
- SFN (stratifin)
- TARDBP (TAR DNA binding protein)
- TRIM28 (tripartite motif containing 28)
- UBR5 (ubiquitin protein ligase E3 component n-recognin 5)
- XPO4 (exportin 4)
- YWHAE (tyrosine 3-monooxygenase/tryptophan 5-monooxygenase activation protein epsilon)
- ZC3H12A (zinc finger CCCH-type containing 12A)
- ZIC1 (Zic family member 1)
- ZPR1 (ZPR1 zinc finger)
